# PMC9948080-Table 1.xls-Sheet1-BLK BLK

Organism: Homo sapiens
Source: Enrichr library Rummagene kinases
Set type: gene sets mined from supplementary tables of open-access papers
Resource: https://rummagene.com/

Genes (40):
- CD86 (CD86 molecule)
- KIR2DL5B (killer cell immunoglobulin like receptor, two Ig domains and long cytoplasmic tail 5B)
- KIR2DL2 (killer cell immunoglobulin like receptor, two Ig domains and long cytoplasmic tail 2)
- KIR2DS5 (killer cell immunoglobulin like receptor, two Ig domains and short cytoplasmic tail 5)
- CD163 (CD163 molecule)
- KIR3DL1 (killer cell immunoglobulin like receptor, three Ig domains and long cytoplasmic tail 1)
- CCL20 (C-C motif chemokine ligand 20)
- CNPY3 (canopy FGF signaling regulator 3)
- FCRL2 (Fc receptor like 2)
- DLC1 (DLC1 Rho GTPase activating protein)
- KIR2DL3 (killer cell immunoglobulin like receptor, two Ig domains and long cytoplasmic tail 3)
- CDH2 (cadherin 2)
- KIR3DL2 (killer cell immunoglobulin like receptor, three Ig domains and long cytoplasmic tail 2)
- KIR3DL3 (killer cell immunoglobulin like receptor, three Ig domains and long cytoplasmic tail 3)
- KIR2DP1 (killer cell immunoglobulin like receptor, two Ig domains pseudogene 1)
- KIR2DS1 (killer cell immunoglobulin like receptor, two Ig domains and short cytoplasmic tail 1)
- CD300E (CD300e molecule)
- KIR3DS1 (killer cell immunoglobulin like receptor, three Ig domains and short cytoplasmic tail 1)
- FCRL1 (Fc receptor like 1)
- C2CD4B (C2 calcium dependent domain containing 4B)
- KIR2DS4 (killer cell immunoglobulin like receptor, two Ig domains and short cytoplasmic tail 4 (gene/pseudogene))
- KIR2DL1 (killer cell immunoglobulin like receptor, two Ig domains and long cytoplasmic tail 1)
- KIR3DP1 (killer cell immunoglobulin like receptor, three Ig domains pseudogene 1)
- KIR2DL5A (killer cell immunoglobulin like receptor, two Ig domains and long cytoplasmic tail 5A)
- ATP10D (ATPase phospholipid transporting 10D (putative))
- CMA1 (chymase 1)
- BCL6 (BCL6 transcription repressor)
- KIR2DS3 (killer cell immunoglobulin like receptor, two Ig domains and short cytoplasmic tail 3)
- OAS3 (2'-5'-oligoadenylate synthetase 3)
- F13A1 (coagulation factor XIII A chain)
- AQP3 (aquaporin 3 (Gill blood group))
- ITGA4 (integrin subunit alpha 4)
- KIR2DL4 (killer cell immunoglobulin like receptor, two Ig domains and long cytoplasmic tail 4)
- HIGD1A (HIG1 hypoxia inducible domain family member 1A)
- RRP12 (ribosomal RNA processing 12 homolog)
- AHCYL2 (adenosylhomocysteinase like 2)
- CCT6B (chaperonin containing TCP1 subunit 6B)
- RRAD (RRAD, Ras related glycolysis inhibitor and calcium channel regulator)
- CSF3R (colony stimulating factor 3 receptor)
- KIR2DS2 (killer cell immunoglobulin like receptor, two Ig domains and short cytoplasmic tail 2)

Study: PMC9948080
